# HP_ELEVATED_URINARY_DICARBOXYLIC_ACID_LEVEL

Organism: Homo sapiens
Source: MSigDB 2026.2.Hs, Human Phenotype Ontology

Elevated urinary dicarboxylic acid level. An increased concentration of dicarboxylic acid in the urine. [HPO_CONTRIBUTOR:gcarletti]

Members (76):
MMADHC, IARS2, MLYCD, MMUT, ETFDH, MMACHC, ETFB, HADH, SUGCT, MTR, ALDH6A1, SLC22A5, D2HGDH, HMGCS2, PCK1, THAP11, SUCLG1, ACADVL, CPOX, HPD, MMAB, SFXN4, SLC52A1, PEX14, PPOX,
HSPD1, PRDX1, ABCD4, NDUFS4, MMAA, CPT1A, POLG, COX16, GATA1, UROS, HCFC1, SUCLA2, ETFA, ACAD9, SLC13A3, L2HGDH, HMGCL, CBLIF, ACSF3, SLC25A1, FDFT1, COQ4, CPT2, TCN2, FTCD,
COX18, CA5A, DHTKD1, TAMM41, HMBS, NFU1, ETHE1, TRMU, ACAD8, IDH2, PCK2, CD320, ALAD, ACADS, SCO1, LMBRD1, FH, MCEE, LETM1, ACADM, MRPL39, FBXL4, MTRR, SLC25A20, GCDH,
IDH1

Exact source: HP:0003215
